Organism: Mus musculus
Source: MSigDB 2026.2.Mm, Mammalian Phenotype Ontology

Members (5):
Tgfb1 Npr3 Nr3c2 Clcnkb Aip

Gene set: MP_HYPOVOLEMIA
an abnormally decreased amount of space occupied by blood in the vessels
Exact source: MP:0010128
